Gene-disease associations from all sources, text mining included, DisGeNET
Organism: Homo sapiens

ERYTHROKERATODERMIA VARIABILIS ET PROGRESSIVA 3: GJA1
ERYTHROKERATODERMIA VARIABILIS ET PROGRESSIVA 4: KDSR
ERYTHROLEUKEMIA, FAMILIAL, SUSCEPTIBILITY TO: ERBB3
ESOPHAGEAL CANCER, ALCOHOL-RELATED, SUSCEPTIBILITY TO: ALDH2
ESOPHAGEAL CARCINOMA, SOMATIC: DCC
ESOPHAGEAL SQUAMOUS CELL CARCINOMA, SOMATIC: RNF6, LZTS1, WWOX
ESOPHAGITIS, EOSINOPHILIC, 1: ZMYND11
ESTROGEN RECEPTOR MUTANT, TEMPERATURE-SENSITIVE: ESR1
ESTRONE MEASUREMENT: CYP19A1, GML, CDK14, SLCO1B1, TRIM4
EVEN-PLUS SYNDROME: HSPA9, AIFM1
EXERCISE INTOLERANCE AND COMPLEX III DEFICIENCY, SOMATIC: TRNY
EXERCISE INTOLERANCE, MUSCLE PAIN, AND LACTIC ACIDEMIA: TRNS1
EXERCISE INTOLERANCE, RIBOFLAVIN-RESPONSIVE: SLC25A32
EXFOLIATION SYNDROME, SUSCEPTIBILITY TO: LOXL1, LOXL1-AS1
EXOSTOSES, MULTIPLE, TYPE II: EXT2, EXT1, SLC30A8
EXTERNAL AUDITORY CANAL, BILATERAL ATRESIA OF, WITH CONGENITAL VERTICAL TALUS: CTLA4, PDCD1, SCN1A
EXTRAORAL HALITOSIS DUE TO METHANETHIOL OXIDASE DEFICIENCY: SELENBP1
EXTREMITY MUSCLE ATROPHY, LOWER: BICD2, SGPP2
EXUDATIVE VITREORETINOPATHY 3: EVR3
EXUDATIVE VITREORETINOPATHY 4 (disorder): LRP5
EXUDATIVE VITREORETINOPATHY 4, AUTOSOMAL DOMINANT: LRP5
EXUDATIVE VITREORETINOPATHY 4, AUTOSOMAL RECESSIVE: LRP5
EXUDATIVE VITREORETINOPATHY 4, DIGENIC: LRP5
EXUDATIVE VITREORETINOPATHY 6: ZNF408
EXUDATIVE VITREORETINOPATHY 7: CTNNB1
EXUDATIVE VITREORETINOPATHY, DIGENIC: FZD4, PRSS23
EXUDATIVE VITREORETINOPATHY, X-LINKED: NDP
Ear Neoplasms: EGFR, ZNF35
Ear Pain, CTCAE: NF2, PDGFB, SMARCB1, SUFU
Ear symptom: NT5E
Early Disseminated Lyme Disease: CRP
Early Infantile Epileptic Encephalopathy 6: SCN1A, SCN9A, SNX27, SCN1A-AS1
Early balding: APC, ANTXR1
Early chronotype: CSNK1D, PER3, PER2
Early complication: GPT, UGT1A1
Early fontanel closure: CTSD, ERCC1
Early infantile epileptic encephalopathy, refractory: SCN2A
Early menarche: CYP19A1
Early onset of sexual maturation: ELN, MLXIPL
Early onset psoriasis type 1: IL10
